Organism: Drosophila melanogaster
Source: Gene Ontology annotations
Aspect: biological process
Evidence codes: TAS traceable author statement

Genes annotated directly (1):
- hth (homothorax): involved in, TAS PMID:11934862

Further genes annotated to more specific terms (25):
cora dac disco lin Dll rho wkd Gli ru spen pnt Rab35 rl Lim1 B-H1 B-H2 vn Ras85D Egfr hh ap Fbxl7 jing vg tsh

GO term: proximal/distal pattern formation
The regionalization process in which specific areas of cell differentiation are determined along a proximal/distal axis. The proximal/distal axis is defined by a line that runs from main body (proximal end) of an organism outward (distal end).
Identifier: GO:0009954
Parent terms: is a regionalization
Child terms with annotated genes: proximal/distal pattern formation, imaginal disc (19); proximal/distal axis specification (3); maintenance of imaginal disc-derived wing hair orientation (3)
